Organism: Homo sapiens
Source: Harmonizome dataset Sanger Dependency Map Cancer Cell Line Proteomics
Set type: cell line
Association: gene-cell line associations by differential expression of genes across cell lines
Measurement: protein expression by mass spectrometry

Higher abundance (100):
- ELMO1 (engulfment and cell motility 1)
- ADA (adenosine deaminase)
- PSMD3 (proteasome 26S subunit, non-ATPase 3)
- WFIKKN2 (WAP, follistatin/kazal, immunoglobulin, kunitz and netrin domain containing 2)
- RB1 (RB transcriptional corepressor 1)
- PNRC1 (proline rich nuclear receptor coactivator 1)
- RFC4 (replication factor C subunit 4)
- HAT1 (histone acetyltransferase 1)
- PRODH (proline dehydrogenase 1)
- LPGAT1 (lysophosphatidylglycerol acyltransferase 1)
- RHOG (ras homolog family member G)
- SRRM1 (serine and arginine repetitive matrix 1)
- SMARCD2 (SWI/SNF related BAF chromatin remodeling complex subunit D2)
- GATAD2A (GATA zinc finger domain containing 2A)
- UCP1 (uncoupling protein 1)
- MED27 (mediator complex subunit 27)
- MCM5 (minichromosome maintenance complex component 5)
- CASP3 (caspase 3)
- SMC1B (structural maintenance of chromosomes 1B)
- RFC2 (replication factor C subunit 2)
- ANKS1B (ankyrin repeat and sterile alpha motif domain containing 1B)
- HSD3B1 (hydroxy-delta-5-steroid dehydrogenase, 3 beta- and steroid delta-isomerase 1)
- ARHGDIB (Rho GDP dissociation inhibitor beta)
- COPD2
- PTP4A2 (protein tyrosine phosphatase 4A2)
- CARHSP1 (calcium regulated heat stable protein 1)
- RAC2 (Rac family small GTPase 2)
- GMPR2 (guanosine monophosphate reductase 2)
- CDK6 (cyclin dependent kinase 6)
- ARHGEF6 (Rac/Cdc42 guanine nucleotide exchange factor 6)
- UHRF1 (ubiquitin like with PHD and ring finger domains 1)
- NHERF1 (NHERF family PDZ scaffold protein 1)
- RMI2 (RecQ mediated genome instability 2)
- POMP (proteasome maturation protein)
- SMARCB1 (SWI/SNF related BAF chromatin remodeling complex subunit B1)
- OSGEP (O-sialoglycoprotein endopeptidase)
- RNASEH2C (ribonuclease H2 subunit C)
- NIBAN2 (niban apoptosis regulator 2)
- RAB8B (RAB8B, member RAS oncogene family)
- MCM7 (minichromosome maintenance complex component 7)
- UBL5 (ubiquitin like 5)
- LSM6 (LSM6 homolog, U6 small nuclear RNA and mRNA degradation associated)
- SNRPB (small nuclear ribonucleoprotein polypeptides B and B1)
- ATP2A3 (ATPase sarcoplasmic/endoplasmic reticulum Ca2+ transporting 3)
- KIF11 (kinesin family member 11)
- PPIH (peptidylprolyl isomerase H)
- RAP1GAP2 (RAP1 GTPase activating protein 2)
- ARID1A (AT-rich interaction domain 1A)
- NUDT1 (nudix hydrolase 1)
- RRM1 (ribonucleotide reductase catalytic subunit M1)
- DEF6 (DEF6 guanine nucleotide exchange factor)
- SMARCC1 (SWI/SNF related BAF chromatin remodeling complex subunit C1)
- PTP4A1 (protein tyrosine phosphatase 4A1)
- RFC3 (replication factor C subunit 3)
- METTL16 (methyltransferase 16, RNA N6-adenosine)
- MCM4 (minichromosome maintenance complex component 4)
- SH3BP4 (SH3 domain binding protein 4)
- MYL11 (myosin light chain 11)
- CD99 (CD99 molecule (Xg blood group))
- RFC1 (replication factor C subunit 1)
- MPP1 (MAGUK p55 scaffold protein 1)
- ACAP1 (ArfGAP with coiled-coil, ankyrin repeat and PH domains 1)
- ETV6 (ETS variant transcription factor 6)
- STMN2 (stathmin 2)
- UBE2L6 (ubiquitin conjugating enzyme E2 L6)
- UBE2R2 (ubiquitin conjugating enzyme E2 R2)
- TRAPPC1 (trafficking protein particle complex subunit 1)
- MCM3 (minichromosome maintenance complex component 3)
- ABRACL (ABRA C-terminal like)
- PRR3 (proline rich 3)
- RNASEH2A (ribonuclease H2 subunit A)
- LAMA1 (laminin subunit alpha 1)
- DNAJC9 (DnaJ heat shock protein family (Hsp40) member C9)
- PRPF31 (pre-mRNA processing factor 31)
- TMSB4X (thymosin beta 4 X-linked)
- HCFC1 (host cell factor C1)
- PSMG2 (proteasome assembly chaperone 2)
- MYO18A (myosin XVIIIA)
- RAP1GDS1 (Rap1 GTPase-GDP dissociation stimulator 1)
- DCK (deoxycytidine kinase)
- CXorf38 (chromosome X open reading frame 38)
- NEK7 (NIMA related kinase 7)
- SASH3 (SAM and SH3 domain containing 3)
- OXSR1 (oxidative stress responsive kinase 1)
- HTATSF1 (HIV-1 Tat specific factor 1)
- KIF2A (kinesin family member 2A)
- LSM4 (LSM4 homolog, U6 small nuclear RNA and mRNA degradation associated)
- RUNX1 (RUNX family transcription factor 1)
- BDH2 (3-hydroxybutyrate dehydrogenase 2)
- EPPK1 (epiplakin 1)
- DGKA (diacylglycerol kinase alpha)
- UBE2O (ubiquitin conjugating enzyme E2 O)
- TELO2 (telomere maintenance 2)
- SUMO2 (small ubiquitin like modifier 2)
- DIAPH1 (diaphanous related formin 1)
- AIP (AHR interacting HSP90 co-chaperone)
- PTPRF (protein tyrosine phosphatase receptor type F)
- COPS7B (COP9 signalosome subunit 7B)
- VPS26B (VPS26 retromer complex component B)
- RHOA (ras homolog family member A)

Lower abundance (100):
GLYCTK TMEM214 ITPR3 PYM1 MRPS25 SAMD4B CIP2A GTF2H5 XYLT1 STT3A PDK3 UQCRB DMD TMEM209 SH3BGRL2 ZNF219 FASTKD5 MYOZ2 GALNT7 CHST14 MYO1D SFXN4 MSH2 TIMM23 PXDN
DUSP3 LIN7C MRPS9 NECAP1 HEBP1 ATP5IF1 PGM3 PRKAR2A DAAM1 TIMM44 OSTC ABLIM1 CTNNB1 CEBPB ATP6V0A1 PAK1IP1 TTC9 CDC42EP4 NDUFAF2 FAM177A1 UQCRQ CTNNA1 PRR36 TXNDC15 FKBP9
DARS2 PYCR2 MTFR1 MYO1B TRIP11 SLC1A5 JCAD ARL14EP NT5C PPIB KLHL7 EVA1A BDH1 DNAJC3 TMED3 PCYOX1L HSPA5 NUCB1 ACY1 WAPL ATL3 FAM169A POLR1E NCAPG2 KRT80
ORC6 UQCRC2 NDUFB6 MFN1 NHLRC3 FLOT1 COX7A2L UQCRC1 SDF2 GTPBP3 S100A13 NLN PLP2 HDDC3 GFM2 CNNM3 CYC1 HTRA2 PKMYT1 MIA3 TWSG1 PAXBP1 SFT2D2 SULT1A1 POFUT1

Set: MOLT-13
cell line derived from T-Lymphoblastic Leukemia Tumour (Cell Model Passports, SIDM00433)
Link: https://cellmodelpassports.sanger.ac.uk/passports/SIDM00433
